Organism: Mus musculus
Source: Mouse Genome Informatics, Mammalian Phenotype annotations of single-gene genotypes

Genes whose perturbation gives this phenotype (2):
- Foxj1 (forkhead box J1): Foxj1<tm1Bph>/Foxj1<tm1Bph> PMID:9739041; Foxj1<tm1Slb>/Foxj1<tm1Slb> PMID:10873152
- Gmnc (geminin coiled-coil domain containing): Gmnc<tm1a(KOMP)Wtsi>/Gmnc<tm1a(KOMP)Wtsi> PMID:26882546; Gmnc<tm1.1Strc>/Gmnc<tm1.1Strc> PMID:26933123

Phenotype: absent respiratory motile cilia
absence of the multiple epithelial tiny, motile hair-like projections, which have a variable arrangement of axonemal microtubules, contains molecular motors, and beat with a characteristic whip-like pattern that promote transport of fluids and other cells across the epithelium of the respiratory tract
Identifier: MP:0011054
Synonyms: absent airway cilia; absent airway cilium; absent respiratory cilia; absent respiratory cilium; absent respiratory tract cilia; absent respiratory tract cilium
Parent terms: is a decreased respiratory motile cilia number
